Organism: Caenorhabditis elegans
Source: Gene Ontology annotations
Aspect: molecular function
Evidence codes: EXP inferred from experiment

Genes annotated directly (1):
- Y43F8C.13 (Nucleoside hydrolase): enables, EXP PMID:12777783

GO term: xanthosine nucleotidase activity
Catalysis of the reaction: xanthosine + H2O = D-ribose + xanthine.
Identifier: GO:0072585
Synonyms: xanthosine ribohydrolase activity
Parent terms: is a purine nucleosidase activity
